Set: Pellagra
Species: Homo sapiens
Database: Enrichr library Rare Diseases AutoRIF Gene Lists
Set type: genes associated with a disease
Resource: https://amp.pharm.mssm.edu/geneshot/

Genes (65):
- ACE (angiotensin I converting enzyme)
- ACE2 (angiotensin converting enzyme 2)
- AIRE (autoimmune regulator)
- ANG (angiogenin)
- APCS (amyloid P component, serum)
- BAD (BCL2 associated agonist of cell death)
- BDNF (brain derived neurotrophic factor)
- BLM (BLM RecQ like helicase)
- BLMH (bleomycin hydrolase)
- BOLL (boule RNA binding protein)
- CCS (copper chaperone for superoxide dismutase)
- CD38 (CD38 molecule)
- CD4 (CD4 molecule)
- CFP (complement factor properdin)
- CFTR (CF transmembrane conductance regulator)
- CIC (capicua transcriptional repressor)
- CTNS (cystinosin, lysosomal cystine transporter)
- DAO (D-amino acid oxidase)
- DDC (dopa decarboxylase)
- DPT (dermatopontin)
- ERCC5 (ERCC excision repair 5, endonuclease)
- G6PD (glucose-6-phosphate dehydrogenase)
- GNMT (glycine N-methyltransferase)
- GPI (glucose-6-phosphate isomerase)
- HEYL (hes related family bHLH transcription factor with YRPW motif like)
- ITCH (itchy E3 ubiquitin protein ligase)
- KRT10 (keratin 10)
- LAT (linker for activation of T cells)
- LEPR (leptin receptor)
- MAL (mal, T cell differentiation protein (MAL blood group))
- MARCO (macrophage receptor with collagenous structure)
- MARS1 (methionyl-tRNA synthetase 1)
- MIP (major intrinsic protein of lens fiber)
- MLN (motilin)
- MSC (musculin)
- MTOR (mechanistic target of rapamycin kinase)
- NAMPT (nicotinamide phosphoribosyltransferase)
- NNMT (nicotinamide N-methyltransferase)
- PARP1 (poly(ADP-ribose) polymerase 1)
- PGD (phosphogluconate dehydrogenase)
- PIP (prolactin induced protein)
- POMC (proopiomelanocortin)
- PRKN (parkin RBR E3 ubiquitin protein ligase)
- PTGES (prostaglandin E synthase)
- PTGS2 (prostaglandin-endoperoxide synthase 2)
- RHO (rhodopsin)
- SARS1 (seryl-tRNA synthetase 1)
- SIRT1 (sirtuin 1)
- SIT1 (signaling threshold regulating transmembrane adaptor 1)
- SLC5A1 (solute carrier family 5 member 1)
- SLC6A19 (solute carrier family 6 member 19)
- SLC6A20 (solute carrier family 6 member 20)
- SMS (spermine synthase)
- SRI (sorcin)
- TARS1 (threonyl-tRNA synthetase 1)
- TFG (trafficking from ER to golgi regulator)
- TG (thyroglobulin)
- TIMELESS (timeless circadian regulator)
- TNF (tumor necrosis factor)
- TP53 (tumor protein p53)
- TREM2 (triggering receptor expressed on myeloid cells 2)
- TRH (thyrotropin releasing hormone)
- TRIO (trio Rho guanine nucleotide exchange factor)
- TYR (tyrosinase)
- TYROBP (transmembrane immune signaling adaptor TYROBP)
